# FGD6

Organism: Homo sapiens
Source: miEAA, miRTarBase mature

microRNAs (40):
hsa-miR-1289, hsa-miR-129-5p, hsa-miR-1292-5p, hsa-miR-135b-3p, hsa-miR-143-3p, hsa-miR-150-5p, hsa-miR-186-3p, hsa-miR-3198, hsa-miR-335-5p, hsa-miR-3692-3p, hsa-miR-3918, hsa-miR-4294, hsa-miR-4309, hsa-miR-4471, hsa-miR-4534, hsa-miR-4663, hsa-miR-4685-5p, hsa-miR-4698, hsa-miR-4708-5p, hsa-miR-4770, hsa-miR-508-3p, hsa-miR-5186, hsa-miR-520d-5p, hsa-miR-524-5p, hsa-miR-548u,
hsa-miR-6088, hsa-miR-6514-5p, hsa-miR-6753-5p, hsa-miR-6807-5p, hsa-miR-6837-5p, hsa-miR-7160-5p, hsa-miR-7161-5p, hsa-miR-802, hsa-miR-8055, hsa-miR-8059, hsa-miR-8077, hsa-miR-8082, hsa-miR-8083, hsa-miR-8087, hsa-miR-98-5p
